GO term: Cvt vesicle assembly
Species: Saccharomyces cerevisiae S288C
Database: Gene Ontology annotations
Description: A vesicle organization process that takes place as part of the Cvt pathway, and results in the formation of a double membrane-bounded cytosolic structure that sequesters precursor aminopeptidase I (prAPI).
Identifier: GO:0071255
Synonyms: Cvt vesicle formation; cytoplasm to vacuole targeting vesicle assembly; cytoplasm-to-vacuole targetin vesicle assembly
Parent terms: is a vesicle organization; is a organelle assembly; part of cytoplasm to vacuole targeting by the Cvt pathway
Aspect: biological process
Evidence codes: IMP mutant phenotype

Genes annotated directly (3):
- ATG13 (serine/threonine protein kinase regulatory subunit ATG13): involved in, IMP PMID:10837477
- TRS85 (Trs85p): involved in, IMP PMID:16079147
- VAC8 (protein anchor VAC8): involved in, IMP PMID:10837477
